Organism: Homo sapiens
Source: miEAA, MNDR precursor

microRNAs (1):
hsa-let-7i

microRNA set: Lupus erythematosus
